# MiD2cm

Organism: Danio rerio
Source: ZFIN single-gene phenotypes, by affected structure or process
Aspect: zebrafish anatomy

Hindbrain interneuron, part of rhombomere 5, with one dorsal, caudal-medial neuron in each hemi-rhombomere.  The fibers pass through the medial longitudinal fasciculus.

Genes whose perturbation gives this phenotype (1):
- dcc (DCC netrin 1 receptor): (commissural neuron axon guidance decreased occurrence) dcc<tm272b/tm272b>; j1229aGt (TL) ZDB-PUB-190620-11

Identifier: ZFA:0005185
Synonyms: middle dorsal 2 contralateral mlf interneuron 
Parent terms: is a hindbrain interneuron; is a reticulospinal neuron; part of rhombomere 5
